half bridge of mitotic spindle pole body
Candida parapsilosis CDC317, Gene Ontology annotations

Structure adjacent to the plaques of the mitotic spindle pole body.

Identifier: GO:0061496
Parent terms: is a half bridge of spindle pole body; part of mitotic spindle pole body
Aspect: cellular component
Evidence codes: IEA electronic annotation

Genes annotated directly (3):
- CPAR2_202320 (centrin): located in, IEA
- CPAR2_204760 (uncharacterized protein): located in, IEA
- TUB4 (gamma-tubulin): located in, IEA
